Gene set: UTERINE ENDOMETRIUM
Species: Homo sapiens
Database: Enrichr library TISSUES Experimental 2025
Set type: genes or proteins expressed in a tissue or cell type
Resource: https://tissues.jensenlab.org/Search

Genes (1624):
KIAA1217, TCEA3, CIMIP2A, EXOC5, FZR1, MRPS22, PNLIPRP3, WIZ, YKT6, SUCLG1, RTL4, FAM117A, PSMD13, LMNA, INCA1, FARP2, AARS2, KRT37, CTTNBP2NL, COMMD3-BMI1, LKAAEAR1, GLYCTK, RAB6A, PPIC, NDUFB4,
HNRNPL, TMC4, H3-4, B4GALT2, TMEM9B, ERH, UPF1, GCSAML, SURF6, FAT4, HHIP, WASHC4, MCOLN1, LRRIQ4, MRPL52, GLTP, DNAJC9, TXN2, H1-1, UBQLN1, CARTPT, CCR9, PNKP, EIF5B, IGFBP6,
ADPRS, GLS2, MRPL39, DCPS, RBCK1, NT5E, ATG4B, NLRP7, AKAP13, DBN1, LXN, TUBGCP3, RAD9A, ZC3H4, HRH4, SPX, TRAK2, CYSLTR2, RSPH1, ABCD3, ARMH3, ESF1, HNRNPAB, TLR9, EPC2,
STARD10, TREML2, NUP50, KAT6B, HIBADH, VCL, HIP1, PIF1, WASHC5, GPC6, PROM2, TOM1, SYPL1, SNRNP40, ZNF518B, POLD1, APH1A, TMEM200A, MRPL4, EDA, ZBTB35, PMCH, STEAP3, POLR3B, TRAPPC3,
CLEC4C, TRIM7, TRAP1, STK26, PSME3, TMED1, PHF11, SDSL, KARS1, APBA1, YAF2, MARCHF2, OXSR1, FBH1, COG5, CDC25A, FANCE, IBA57, MAML1, PTPRR, WT1, USP20, HAL, OCRL, ZDHHC17,
LRIT3, CNOT12, NDUFA5, FAM174B, SUMF2, KCNMB1, ACOT6, PCMTD2, PRRC1, MAB21L3, SCAF8, EIF2S1, RANGAP1, POU2AF1, SLCO4C1, GPR21, LRRC59, FZD6, CTNNA1, INTS1, KLHL25, PYM1, PACS1, NUMB, MICALL1,
GOLM2, NHP2, ALG13, CFDP1, FAM3C, GCDH, MYB, BAG4, FAM186A, MSANTD2, AGR2, SETDB2, TRPM6, ZNF132, ZMYM2, MN1, RUVBL1, ZFAND1, LPAR6, ALYREF, CCDC198, TBCEL, BNIP3L, CAB39, OTP,
PEX11B, PTGS1, MYOF, DDX23, PLA2G5, KCNQ3, BRD7, KTN1, XK, EXOSC2, CDKN1C, RRP1B, TSPAN32, CIITA, YPEL1, PHACTR3, MCF2, GMFB, TREM1, TAAR1, PNPLA6, CAMLG, SENP8, MYCBP, PSMF1,
OXR1, PSTPIP2, WNT7B, METTL21A, ITGA7, SH2D1B, YES1, SRPK3, TLR7, IFT22, TEX9, KDM5A, DDB2, TMF1, CCDC25, SAFB, GSR, RNF24, DNAJC13, DHRS3, MLXIP, COL9A3, STAC, PLPP2, ARL6IP5,
TUBG1, RELA, PIGR, CITED2, TIMM10, ACTL6A, ZBTB45, HARS1, MRPL16, PTPN13, RNF43, RPA3, RBM22, ZNF347, CDS2, MEPCE, ANXA11, CD2AP, CCDC124, TPPP2, ASRGL1, EIF4A3, CMTM2, KYAT3, CDH23,
G3BP2, ZNF615, DNAJB1, SGSH, KDM1A, EEF1D, TRIM68, ZNF44, FOXO3, ZNF22, DAD1, QARS1, PLD2, PAXX, CC2D1A, NDUFAF7, SNAI1, GJD2, VAMP7, RFX5, NDUFAF4, CHD3, GABRA4, MACROD1, FGL1,
TMED2, RPS25, PDCD2, PURG, CDK17, EML2, MBD5, ALAS1, THOC2, THOP1, ZNF609, ARHGEF3, KLHL14, ESPL1, OR10Q1, DNAAF2, TMEM205, CAPN1, EGLN1, CUX2, SSBP2, ATP7A, RBL1, CES5A, MGST2,
CES1, ST20-MTHFS, OCIAD1, USP44, CREB1, ANXA9, CCDC43, TARDBP, ZDHHC12, CDT1, CAV2, TOMM20, ZNF146, PRKX, ZMYM3, NR5A2, PRR15, GEMIN5, AMT, TMEM17, ASTL, GLOD5, PITPNC1, LRRFIP1, CRY2,
DDX60, SERINC5, KIF2C, TMEM150A, RPL13A, GPR132, FASTKD3, SRRM2, GPR150, PFKP, MRE11, PLAAT5, RAB41, HEXIM1, DOK4, KIN, CCDC127, F13A1, FKBP14, SERTAD2, RGS6, PROKR1, RPL15, CCDC88C, AIM2,
COQ8A, MYD88, RGS19, ALG8, ENAH, SUN2, CKAP4, RAB9A, ZNF474, MSI1, MIA3, TMEM259, RPAP3, TMC2, UGDH, STX18, DYNC1LI1, NUMA1, ECI1, RPL36, TMIGD1, PSMC2, GALNS, MTFR1L, DSG2,
PI4K2B, HAUS8, MAP7, BPNT2, BCL2L2, PPP2R5E, PCDHB10, STARD8, TRIM73, BAIAP3, COX8C, CSRNP3, GBP4, NPM3, KLRG2, USP9X, PCGF3, KRT40, NOSTRIN, EPS8, COA3, HMGB1, INO80E, MAPK6, PUF60,
SLAIN1, EDRF1, ZNF451, CEP350, MTA2, CCDC69, SF3A1, NHERF2, ELP3, RPS6KA2, ZNF608, EEF2, SEMA3E, TXNDC5, SF3B3, ZNF268, AGL, SPTBN1, ALDH6A1, A4GALT, PPIL2, ADNP, FKBP7, NELFB, WEE2,
LGI1, KIAA0753, ANKRD31, PIH1D1, RNF214, NHS, RPSA, CDK12, SBNO1, YIPF2, USP6NL, ZNF134, AATF, ST3GAL6, PGRMC1, VASP, NPM1, CCDC158, SLC38A10, HNRNPC, RBMXL1, TGM5, BEND4, CCAR1, BMP4,
SPART, BLVRA, THSD7B, ALDH1A2, LRFN2, RIC3, RABEPK, SDHAF4, PALB2, FKBP8, SLC36A4, LHX6, MTMR12, PFAS, UBQLN2, RPS7, BARHL1, RPL27A, FAM193B, FXR2, DUSP10, TRH, WBP1L, MGMT, IL36R,
MIF4GD, MBOAT2, RPN2, FGFR1OP2, MSX1, TSLIG3B, BHLHA9, KAT6A, PPIG, NHEJ1, RAD21, GANC, FFAR3, RTRAF, CHID1, KIF14, TDRD1, MAML2, LMF1, ACSM4, GPBP1, TBC1D16, ATXN1, FKBP10, ATAD3A,
PPP2R3C, FST, FUBP1, PRC1, GSTK1, GMFG, VAPB, RTF1, PLAAT2, FUS, ARF1, SNX33, GLI2, ACSL5, PTPN12, HSCB, SLC39A8, ZNF672, EEF1AKMT3, PTPN2, MIDEAS, CRIP2, CEP72, ZDHHC5, TMED4,
GPR161, AIF1L, TNFSF10, MOK, DYNC2H1, ECI2, ZBTB20, ANKRD30B, BICDL2, CAPRIN1, TCP11L1, FDXR, FHIP2B, ARGLU1, TXNDC16, ACSL3, LSM6, TANC2, PQBP1, MRC2, MICU1, PSMD2, CES2, TTI2, GALNT8,
RAMAC, TJP3, CADM1, G3BP1, DNAJC1, PCDH18, BCKDHA, GAB4, PCNP, PPAN-P2RY11, TBL1XR1, CREB3L1, TULP4, VPS37B, CMTM6, HS2ST1, PIAS1, AARS1, KSR1, NADK, SYF2, EPHA6, MDH2, FARSA, GSPT1,
DDO, NT5C, CELF1, NMNAT3, ZC3HAV1, U2SURP, CPT1A, TNFRSF1A, CCDC68, PRPF31, MUC16, MCCC2, HDAC2, LAMTOR5, BORA, PIGQ, RBBP8NL, TSPAN1, DSCC1, PNPLA8, MRPL40, PTPRQ, EIF3J, MS4A10, ADIPOQ,
BBS9, HOXB9, RASSF8, MCTP2, FLT3, PPP1R8, CREBBP, MYSM1, PDGFA, IQCE, SAYSD1, TP53I3, TIMM17B, RAD51B, MAP1S, DLG1, EYA2, CPSF6, RNF122, RBM5, DCN, ZNF280A, ZNF707, PSPC1, VBP1,
MMUT, GZMB, DERL3, N4BP2L2, XRCC4, RAB3GAP1, BEX3, M1AP, GNPTAB, TCF25, SUMO1, TIPRL, POGZ, BLOC1S6, EVI5L, KIF23, FCHO2, ZNF514, CHERP, SRSF11, GOLPH3L, HOOK2, WDR73, RNF14, FIGN,
URM1, SLC4A9, UQCRFS1, CCDC91, SF3B2, PCCA, ZSCAN30, NEURL1B, STX8, SUSD6, CFAP70, ITGB1, ADGRG4, TTC33, RPS14, AKT1S1, ZMYND19, DCTN3, XAF1, MAGED2, HDAC4, CTPS2, GJD4, LDLRAD4, SF3B6,
KANK4, RPS3A, NCKAP5L, TMEM132C, NANS, TRIM25, AKAP17A, SYAP1, POLR3F, KCNE3, FEN1, COX7C, HTR1D, MIS18BP1, ISOC2, PRPF19, GET1, C1GALT1, SERINC4, GYS1, HSPA5, TSHZ1, LRRC53, SGPP1, PLS1,
KDM2A, UPF3B, DTWD2, TXLNA, STAU2, ZFC3H1, ZNF280D, RPL10L, NFKBIB, CALU, ZFAND2A, KANK1, COX6C, EVX2, SEMG2, ITGB6, HESX1, IPO4, GLG1, CYTIP, PCNT, PAPSS1, GPALPP1, DNAJC2, ESD,
BSG, CCDC85B, UBXN4, NXPH1, ATP5PD, NUDC, NXF1, ATP5F1A, PSMB7, CCDC12, MAGT1, PPOX, RIC1, GDPD2, TPGS1, RNF141, SAMM50, RNF220, ELMOD2, SENP1, CTPS1, CLINT1, CMBL, NOL4L, RPL35,
GPAT4, PPP1R12C, CD81, ILF2, TSHZ3, LRTM1, OR4X2, GAR1, VPS29, SHISA6, TRPC1, SH2B3, GNPTG, SEC24D, CLDN6, PRPF4, ZNF614, CALHM3, SLC35A2, AGAP2, KCNJ6, PEX5, ANKRD11, PTPRD, TPH2,
LPIN2, EN1, CDC73, ZNF70, MAP4, GPATCH2, FMR1, TRIM23, ZNF300, RANGRF, TRIM69, RAB3GAP2, SCAMP2, KIAA1549, SYT13, UBTF, FAM177A1, STX11, TMEM35B, MSMP, PRMT8, PRDM14, GALNT11, TBC1D24, LPCAT2,
UTS2B, AIRE, SMAD5, PALS1, SZT2, OXER1, PPP4R3A, COPS7B, NIPSNAP2, FAM53B, TRIM35, NAXE, RDH14, SYT6, CHAMP1, APTX, COPS5, FAM180B, PBRM1, JAG1, PSMB1, ZC3H18, LMAN1, EPCAM, PHOSPHO2,
CHCHD3, TTPAL, ERMP1, ISG15, ARL3, ADAMTSL5, ELMOD3, ZFHX4, BCAT2, IER3IP1, RAB7A, RPS4X, BLM, LRAT, GARIN5B, CST9, ZNF367, CANX, YPEL2, ACHE, KLK10, OR4C3, KIF21B, AKR1C3, ABCC10,
CDK9, UQCRC1, TDG, ZNF397, TRIM33, YPEL3, ZNF839, TRPM7, ARHGAP12, SLC39A5, PLK2, SART3, ZBTB26, YWHAZ, SYNRG, PTPN11, RNF19B, NCAM2, PRDM8, PCCB, CNOT4, EPHB2, FBXL14, SPAM1, ZSCAN22,
MROH2A, ALLC, BTBD8, HNRNPF, TWSG1, PLA2G4C, SAFB2, TPD52L2, TBCA, GPR27, PALMD, DSTYK, GJA1, HIP1R, TSR3, GOLGB1, AIFM1, EIF2AK1, TEKT2, ZNF207, RAB5A, FAM50A, POLR1D, UBA3, DPYSL4,
PCDHB11, SLC6A8, GGA2, CELSR2, SYT5, AGBL2, SLFN5, TTC19, IDNK, ALG9, LTBP4, TOP1MT, RPL26L1, ISCA2, TMEM230, CCNDBP1, AP3M2, DNAJC16, CBLL1, FKBP3, ATP5ME, SHTN1, ZGPAT, CEBPZ, STAM2,
MAN1B1, EFCAB10, TOMM22, LRBA, ITPRIPL1, RPL26, ANKS1A, FXYD5, PDS5B, SKIC8, DCHS2, MRAS, RNF115, INTS12, C1QTNF1, SRSF1, CAMK1D, DACH2, PHF5A, SUCLG2, FAM89A, PER3, HDX, ANAPC16, ZNF699,
S100Z, SRP54, NOP58, LNPEP, GDF10, FAR2, VWA2, STRN3, SNX9, BUB1B, HGSNAT, PRKAR2A, ARL6IP4, ANKRD33B, WFDC2, ZSCAN2, SLC41A1, ZCCHC3, GBGT1, ATRIP, NCOA5, SENP7, H3-3B, MFAP2, GLO1,
KANSL2, LZTS2, SLC37A2, DDX56, MORF4L2, ALKBH4, TLE1, BET1L, MPP7, TMEM143, USP42, WDCP, LLGL2, SFTPA2, CANT1, TUFM, CSNK1D, ZC2HC1A, ESRP2, DEK, SCPEP1, TPST2, SIRAL2, SPINT1, EIF3K,
VCAN, KLHL5, OTUD7B, BMF, EIF4G1, TTC1, CACNG1, CKS2, ZNF296, HSP90B1, CLDN8, PBXIP1, GALE, ZNF792, RNPEP, MCM3AP, BCL2L11, SLC38A11, POLRMT, TKT, KIF16B, GPR3, FAM47E-STBD1, IKZF2, C1GALT1C1,
AGPAT5, PRDM11, SRPK1, ITFG1, CRELD1, TXNRD2, PHF3, EIF3F, ZCCHC8, IFT20, SLC67A2, IP6K2, ELP5, ROPN1L, DHX9, GCSH, RIGI, PRR15L, KHDC3L, RPS6KB2, ZBTB10, OR51M1, NMNAT2, RPAP2, PCSK4,
ERLIN1, YPEL5, CNTF, LYRM7, DYNLT2B, NUDT1, ECHS1, ZEB1, SGO1, DCTN2, VWA5B1, ALCAM, APLP2, SSR3, CLDN9, LRRC75B, LAPTM4B, TSPAN15, ARL13A, SEMA3G, TMPRSS11B, SMARCC2, TMEM67, APMAP, XRCC6,
H3C13, AQP11, CCNT2, CWC25, TMEM109, SCARB2, ECE1, RARG, PKP3, NR3C2, LRRC47, RPL23, GCC2, CARD10, PHB1, SNAPIN, EIF3CL, RAPGEF5, SECISBP2L, NOBOX, SLC39A9, CPNE3, TMED9, OR2D3, MECR,
TPD52, SET, PMPCA, SNX30, CRISPLD1, YTHDC2, UNC93B1, KDM3B, SSC5D, CABP1, FIBIN, CENPI, RABL6, GTF2I, SLC25A12, PHKA2, CCDC160, DDAH1, GOLIM4, ZBTB39, SNAP47, PDK4, PRRG2, CKAP5, MEF2D,
TAF5, GINS1, FKBP15, CHCHD2, DNM2, DHCR7, CT83, MANF, FAM78A, COLEC12, NUP188, IL36RN, ATAD3B, LYPLAL1, EIF3G, SLC6A5, MARCHF10, OCIAD2, EIF4H, MTCH1, ADAM29, GPD2, PROKR2, ADAMTS3, DCTN1,
ZNF48, TENT4A, RTP3, NOAZFP, MYO5B, VPS37C, HNRNPM, ARL13B, LUZP1, GNL3L, AAGAB, PTRH2, CNTROB, AUP1, ILKAP, MRPL1, SERBP1, IRF2BPL, MMAA, GTF2F1, ALDH4A1, ANKRD34C, TM9SF3, SCD, PGM2,
PRDM5, ZNF384, DSTN, CCDC15, BUD13, CYB5B, EFNB2, PTPRM, GID8, HSF1, UBA2, DRC11, PACC1, SLC25A30, TRPV2, TRA2B, HNRNPK, FGFBP2, MUC5B, RAB30, LTB4R2, IRX6, IRF2BP2, TNPO1, NIPAL3,
ANXA3, TMEM87A, LIN9, GOLGA3, TUBGCP6, EFNB1, SKIL, HNMT, TRIP11, RSL24D1, EMID1, EXOC7, CLYBL, RPRD1A, ADGRG3, RPS15, SEPHS1, H3C7, HSPA9, SIGLECL1, SEL1L3, ZNF644, PECR, LGALS1, ITIH5,
ARFIP2, EPS15L1, CCDC9, COLEC10, BRF2, SCTR, TTLL1, ZNF831, BICRA, LRRC4B, MAN1A2, DRAXIN, LPCAT1, SMCO4, ABCB5, RAB22A, LNPK, COQ9, QSOX2, EIF4A2, CAPNS1, CDYL, CTSA, SMOC1, ENTPD4,
TMEM181, OR4K15, ILF3, ZNF181, GPR62, CATSPERZ, HEMK1, C1QTNF2, OAZ3, SEPTIN10, DHX36, PDZD9, MPPE1, XRN2, PAK1IP1, FUBP3, IDUA, PSMC5, PDE4D, KRT19, TSPAN6, ZNF593, PHF14, DACH1, CCP110,
CS, SLC17A3, PRMT1, H3-5, MICOS10, MARF1, TM9SF1, LEMD2, PTGER3, ATM, PLEKHA7, PRAG1, ANGPTL1, NFKBID, AKAP7, HTATSF1, CAV1, CNIH4, ARSD, MCCC1, PHLDB3, GRAMD1C, LARP4B, OR2M4, ADGRF4,
SPDL1, BTN3A1, AP1G1, MAP2K6, PAFAH1B1, RPS12, IRX1, VPS26A, DGLUCY, CYBRD1, TOPBP1, PREB, ST6GALNAC1, RAET1E, PLEKHG4B, TRABD, VANGL1, PKP4, TMOD3, HPS3, ANO10, ZSCAN16, FHIP2A, RMND5B, RASGRF2,
FBXO33, IFT80, GSG1L, CSTF2, PPIB, TTLL6, CNNM3, FSIP1, DCDC2C, FGD6, UQCRB, EWSR1, ANKRD49, CCDC9B, CYB5R1, TMBIM6, ZNF362, LRPPRC, IRAK1, TLK1, TMEM231, LYPD2, GTF2E1, GABPB1, FAM13A,
HNRNPU, PTBP1, OSBP2, THEM6, ZRANB3, NPR1, SYNCRIP, GBA1, ZNF740, B3GNT9, ROBO3, NAA40, AMFR, ARFRP1, COG7, DNAI1, CLSTN3, SMN2, TRIO, MRGPRD, TIMM13, ROBO1, MYEF2, POLR2B, ZDHHC6,
SPCS2, RAB12, GALNT1, NECTIN3, TIMM9, PPM1G, ZNF232, SPTY2D1, ABCE1, MAPK4, RIMS2, CABP7, KRT24, KRT86, CNRIP1, FXR1, TAS1R1, TIMCC, CFAP299, PUM1, ASDURF, SMCR8, THUMPD2, NFYB, TRIM44,
LGR4, PAPOLB, RPN1, DMRT2, ZC3H15, SUGP1, RBM34, PTCH1, CCT7, ZNF454, CCDC88B, TSG101, RBFOX2, EME1, SMARCA4, SPICE1, NUDT12, SPATA2, RFX3, NF1, RSL1D1, FMNL2, YPEL4, NMT1, STAU1,
ADGRG5, ETFB, ZIK1, STXBP6, MAP6D1, TMEM26, MRGPRE, PPP2R3A, FA2H, ZNF559, DTNB, MAP3K8, NME3, INIP, COA1, NELFA, ERLIN2, NOL11, CACNA1E, ACO2, HOXD12, CPNE2, ZNF18, MAGEH1, MTREX,
SCAMP4, H2BW2, HDGFL2, HCRT, ZSCAN29, TUBG2, SH3BP2, NOSIP, ERP29, NDUFAF2, PHF2, TMEM233, VCP, HDGF, NDUFA3, DISP3, DRD1, RBM41, LRRC61, RGS4, NUFIP2, ZNF875, EFTUD2, SLCO1B1, PLXDC1,
VAV3, NMU, TNFAIP8L2-SCNM1, CDC16, PUS1, IRAK1BP1, ARMH1, KIF3B, FIS1, MBTPS2, SF3A3, SAMHD1, FSIP2, ZNF507, HNRNPA2B1, PSME1, ZNF544, MRPL19, ESR1, INTS10, PPA1, LONP2, GRAMD2B, P4HTM, RBBP7,
PLAAT3, CNDP2, GPER1, MMP12, COX5A, BSDC1, SLC51B, CREBL2, VMO1, CTTN, MOGAT1, ACOD1, SLC25A27, TMEM45B, PGAP2, FUT4, DNAH10, APOO, DPAGT1, SEPTIN9, UNG, MAPK1IP1L, AFAP1L1, RBL2, GVQW3,
DDIT4L, NDUFA8, RPS6KA1, DYM, SEC31A, MITF, IFI30, SLC34A2, MAP3K4, AKAP1, RBM8A, H1-4, TRMT61B, DUS1L, ADRM1, U2AF1L4, USP30, RAB6C, IQGAP1, SPECC1, NCK1, DEPDC7, KHDRBS1, SARNP, HEATR9,
COG8, CLCC1, HADH, RPUSD4, TMEM154, CCDC186, MRPL45, H1-2, EVC2, RARRES1, ZNF80, RASSF2, LDHAL6A, RAP2A, TM9SF2, ASTN2, PELP1, NEMP1, PHC3, H1-0, NAE1, PPWD1, TUSC3, ZSCAN20, GAA,
BIRC7, KRTAP23-1, LIMS1, MCIDAS, CIAO3, ROMO1, SRRT, TGOLN2, PCDHB12, ABCF3, ATIC, USH1G, ZNF81, BCLAF1, SRSF6, TFDP2, ZNF668, ZNF467, PRPF6, COX5B, NONO, BICD1, ABCA5, MDM4, SLC39A6,
TDRP, SCRN3, SEMA6A, NAP1L1, PPEF1, ZBTB44, TMEM165, CCT3, TM9SF4, LRRC57, XCR1, TMPRSS9, OSTM1, RMDN3, RPL14, INTU, CGNL1, DNAJB14, MDM2, ATP5PF, RUFY1, LEKR1, NRIP3, ZCCHC24
